# blastomere

Organism: Danio rerio
Source: FishEnrichr library Anatomy GeneRIF Predicted zscore
Set type: genes predicted for the term from their co-expression with genes already linked to it

Genes (38):
- a2m2e (alpha-2-macroglobulin 2, member e)
- amotl2a (angiomotin like 2a)
- angptl2b (angiopoietin like 2b)
- anxa4 (annexin A4)
- apoa1a (apolipoprotein A1a)
- bhmt (betaine--homocysteine S-methyltransferase)
- cav1 (caveolin 1)
- cd2ap (CD2 associated protein)
- cd36 (CD36 molecule (CD36 blood group))
- cdo1 (cysteine dioxygenase, type I)
- col4a5 (collagen type IV alpha 5 chain)
- col4a6 (collagen, type IV, alpha 6)
- dusp6 (dual specificity phosphatase 6)
- enc3 (ectodermal-neural cortex 3)
- erbb2 (erb-b2 receptor tyrosine kinase 2)
- fabp2 (fatty acid binding protein 2, intestinal)
- fgfr2 (fibroblast growth factor receptor 2)
- foxa2 (forkhead box A2)
- fzd2 (frizzled class receptor 2)
- hnf4a (hepatocyte nuclear factor 4, alpha)
- ihha (Indian hedgehog signaling molecule a)
- itgb1a (integrin subunit beta 1a)
- klf6a (KLF transcription factor 6a)
- leg1.1 (liver-enriched gene 1, tandem duplicate 1)
- met (MET proto-oncogene, receptor tyrosine kinase)
- mst1 (macrophage stimulating 1)
- mvp (major vault protein)
- myo1b (myosin IB)
- myo5b (myosin VB)
- pllp (plasmolipin)
- plxnb2a.1 (plexin b2a, tandem duplicate 1)
- rbp4 (retinol binding protein 4, plasma)
- shbg (sex hormone-binding globulin)
- slc2a2 (solute carrier family 2 member 2)
- st3gal7 (ST3 beta-galactoside alpha-2,3-sialyltransferase 7)
- tbx2b (T-box transcription factor 2b)
- ttpa (tocopherol (alpha) transfer protein)
- yap1 (Yes1 associated transcriptional regulator)
